Organism: Homo sapiens
Source: Rat Genome Database disease ontology annotations
Evidence codes: IAGP association of genotype and phenotype

Genes annotated directly (1):
- ATP5F1B (ATP synthase F1 subunit beta): IAGP from OMIM; IAGP from ClinVar PMID:25741868

Disease: HYPERMETABOLISM DUE TO UNCOUPLED MITOCHONDRIAL OXIDATIVE PHOSPHORYLATION 2
A disease characterized by failure to thrive apparent in infancy despite adequate caloric intake. Caused by heterozygous mutation in the ATP5F1B gene on chromosome 12q13.
Identifier: DOID:9000188
Synonyms: HUMOP2
Parent terms: is a mitochondrial metabolism disease
